cotl1
Homo sapiens, Harmonizome dataset GeneRIF Biological Term Annotations

coactosin-like F-actin binding protein 1. This gene encodes one of the numerous actin-binding proteins which regulate the actin cytoskeleton. This protein binds F-actin, and also interacts with 5-lipoxygenase, which is the first committed enzyme in leukotriene biosynthesis. Although this gene has been reported to map to chromosome 17 in the Smith-Magenis syndrome region, the best alignments for this gene are to chromosome 16. The Smith-Magenis syndrome region is the site of two related pseudogenes. [provided by RefSeq, Jul 2008] (NCBI Entrez Gene Database, 23406)

Set type: biological term
Association: gene-biological term associations from literature-supported statements describing functions of genes
Measurement: association by literature curation

Genes (3):
- CFL1 (cofilin 1)
- COTL1 (coactosin like F-actin binding protein 1)
- SNAP47 (synaptosome associated protein 47)
